trf
Homo sapiens, Harmonizome dataset GeneRIF Biological Term Annotations

Set type: biological term
Association: gene-biological term associations from literature-supported statements describing functions of genes
Measurement: association by literature curation

Genes (8):
- HP (haptoglobin)
- TERF2 (telomeric repeat binding factor 2)
- NBN (nibrin)
- TERT (telomerase reverse transcriptase)
- CP (ceruloplasmin)
- TERF1 (telomeric repeat binding factor 1)
- DCLRE1B (DNA cross-link repair 1B)
- TF (transferrin)
